Organism: Candida dubliniensis CD36
Source: Gene Ontology annotations
Aspect: cellular component
Evidence codes: IEA electronic annotation

Genes annotated directly (1):
- VMA10 (H(+)-transporting V1 sector ATPase subunit G): part of, IEA

Further genes annotated to more specific terms (2):
- STV1 (Stv1p)
- VMA13 (H(+)-transporting V1 sector ATPase subunit H)

GO term: vacuolar proton-transporting V-type ATPase complex
A proton-transporting two-sector ATPase complex found in the vacuolar membrane, where it acts as a proton pump to mediate acidification of the vacuolar lumen.
Identifier: GO:0016471
Synonyms: vacuolar hydrogen-translocating V-type ATPase complex
Parent terms: is a proton-transporting V-type ATPase complex; part of vacuolar membrane
Child terms with annotated genes: vacuolar proton-transporting V-type ATPase, V0 domain (1); vacuolar proton-transporting V-type ATPase, V1 domain (1)
